# supravalvular aortic stenosis

Organism: Rattus norvegicus
Source: Alliance of Genome Resources disease annotations
Evidence codes: IEA electronic annotation; IEP expression pattern

An aortic valve stenosis that is characterized by a narrowing of the section of the aorta just above the valve that connects the aorta to the heart.

Associated genes (2):
- Eln (elastin): implicated via orthology, IEA based on ELN (Hsa), Eln (Mmu)
- Casq2 (calsequestrin 2): marker, IEP PMID:1531837

Further genes annotated to more specific terms (22):
Baz1b, Bud23, Clip2, Dlg4, Dnajc30, Eif4h, Fkbp6, Fzd3, Fzd9, Gtf2i, Gtf2ird1, Lat2, Limk1, Limk2, Lox, Ncf1, Nop2, Nsun5, Rcc1l, Rfc2, Rfc5, Src

Identifier: DOID:1929
Synonyms: aortic supravalvular stenoses; supravalvar aortic stenosis; supra-valvular aortic stenosis; SVAS
Parent terms: is a aortic valve stenosis
Child terms with annotated genes: Williams-Beuren syndrome (23)
